# PTPN22

Organism: Homo sapiens
Source: Harmonizome dataset Pathway Commons Protein-Protein Interactions
Set type: interacting protein
Association: protein-protein associations from low-throughput or high-throughput protein-protein interaction data
Measurement: association by data aggregation

protein tyrosine phosphatase, non-receptor type 22 (lymphoid). This gene encodes of member of the non-receptor class 4 subfamily of the protein-tyrosine phosphatase family. The encoded protein is a lymphoid-specific intracellular phosphatase that associates with the molecular adapter protein CBL and may be involved in regulating CBL function in the T-cell receptor signaling pathway. Mutations in this gene may be associated with a range of autoimmune disorders including Type 1 Diabetes, rheumatoid arthritis, systemic lupus erythematosus and Graves' disease. Alternatively spliced transcript variants encoding distinct isoforms have been described. [provided by RefSeq, Mar 2009] (NCBI Entrez Gene Database, 26191)

Genes (20):
UBC, NTRK1, PRKCD, ERBB2, GRB2, GHR, WAS, CD3E, CDH2, SPTA1, LCK, ZAP70, CBL, CD247, VAV1, PDPK1, ACTA1, PDGFRB, VCP, CSK

Link: http://www.ncbi.nlm.nih.gov/gene/26191
